microRNA set: C12orf65
Species: Homo sapiens
Database: miEAA, NPInter mature

microRNAs (17):
- hsa-miR-297
- hsa-miR-624-3p
- hsa-miR-642a-5p
- hsa-miR-377-3p
- hsa-miR-515-3p
- hsa-miR-643
- hsa-miR-519e-3p
- hsa-miR-4269
- hsa-miR-578
- hsa-miR-1278
- hsa-miR-125a-3p
- hsa-miR-549a-3p
- hsa-miR-517-5p
- hsa-miR-562
- hsa-miR-331-3p
- hsa-miR-495-3p
- hsa-miR-33b-3p
